negative regulation of immune effector process
Homo sapiens, Harmonizome dataset GO Biological Process Annotations

Any process that stops, prevents, or reduces the frequency, rate, or extent of an immune effector process. (Gene Ontology, GO_0002698)

Link: http://amigo.geneontology.org/amigo/term/GO:0002698
Set type: biological process
Association: gene-biological process associations from curated gene annotations
Measurement: association by literature curation

Genes (81):
HLX, HMOX1, APOA2, C4BPA, VSIR, IFT54, LGALS3, LILRB1, TGFB1, IL20RB, SERPINB4, IRF3, IL10, RABGEF1, CR1, ARRB2, MUL1, APOA1, A2M, PGLYRP3, CD55, HTRA1, ANGPT1, ABR, TRIM38,
NLRX1, TNF, C4BPB, IL7R, TNFSF4, JAK3, IFNL1, SOCS5, PGLYRP4, CD46, SERPING1, RC3H1, TSPAN6, THOC1, SERPINB9, IFIT1, FOXF1, IL2RA, CD300A, PPP3CB, NDFIP1, IL4, CCR2, INS, C1QBP,
XCL1, DHX58, IL33, PTPRC, ITCH, BST2, PCBP2, EIF2AK2, IFNA2, FER, TARBP2, NOD2, FOXP3, IFNB1, PGLYRP2, TGFB2, DUSP10, TGFB3, RPS19, BCL6, IRAK3, PTPN6, BCR, PPM1B, IL4R,
FOXJ1, MICB, PGLYRP1, MICA, CD59, HLA-E
